toll-like receptor 4 signaling pathway
Bos taurus, Gene Ontology annotations

The series of molecular signals initiated by a ligand binding to toll-like receptor 4.

Identifier: GO:0034142
Synonyms: TLR4 signaling pathway; toll-like receptor 4 signalling pathway
Parent terms: is a cell surface toll-like receptor signaling pathway
Child terms with annotated genes: TIRAP-dependent toll-like receptor 4 signaling pathway (1); TRAM-dependent toll-like receptor 4 signaling pathway (3)
Aspect: biological process
Evidence codes: IBA biological aspect of ancestor; IEA electronic annotation; ISS sequence or structural similarity

Genes annotated directly (5):
- TIRAP (TIR domain containing adaptor protein): involved in, IBA; IEA
- NMI (N-myc and STAT interactor): involved in, IEA; ISS
- ECSIT (ECSIT signaling integrator): involved in, IBA; IEA
- S100A14 (S100 calcium binding protein A14): involved in, IBA; IEA
- LY96 (lymphocyte antigen 96): involved in, ISS; IBA

Genes annotated directly: involved in, IEA (4):
TBK1, TICAM1, RELA, TRAF6

Genes annotated directly: involved in, IBA (4):
CD14 IRAK1 MYD88 TLR4

Further genes annotated to more specific terms (3):
PRKCE, RAB11FIP2, TICAM2
